microRNA set: negative regulation of neuron projection development (GO:0010977)
Species: Mus musculus
Database: miEAA, GO Annotations mature

microRNAs (1):
mmu-miR-210-3p
